lens fiber cell differentiation (GO:0070306)
Mus musculus, miEAA, GO Annotations indirect mature

microRNAs (65):
- mmu-let-7a-5p
- mmu-let-7b-5p
- mmu-let-7c-5p
- mmu-let-7d-5p
- mmu-let-7e-5p
- mmu-let-7f-5p
- mmu-let-7g-5p
- mmu-let-7i-5p
- mmu-miR-1199-5p
- mmu-miR-130b-3p
- mmu-miR-133b-3p
- mmu-miR-136-5p
- mmu-miR-138-5p
- mmu-miR-140-5p
- mmu-miR-155-5p
- mmu-miR-17-5p
- mmu-miR-181b-5p
- mmu-miR-185-5p
- mmu-miR-1894-5p
- mmu-miR-1897-5p
- mmu-miR-190a-5p
- mmu-miR-1943-5p
- mmu-miR-1961
- mmu-miR-19b-3p
- mmu-miR-202-3p
- mmu-miR-218-5p
- mmu-miR-23b-3p
- mmu-miR-23b-5p
- mmu-miR-24-3p
- mmu-miR-27a-3p
- mmu-miR-27b-3p
- mmu-miR-29b-2-5p
- mmu-miR-3072-3p
- mmu-miR-3082-5p
- mmu-miR-3105-5p
- mmu-miR-3109-3p
- mmu-miR-324-3p
- mmu-miR-340-5p
- mmu-miR-344d-3p
- mmu-miR-344e-3p
- mmu-miR-3473a
- mmu-miR-3473c
- mmu-miR-410-3p
- mmu-miR-466d-5p
- mmu-miR-466f-3p
- mmu-miR-466i-5p
- mmu-miR-466k
- mmu-miR-466l-3p
- mmu-miR-466l-5p
- mmu-miR-466m-3p
- mmu-miR-466o-3p
- mmu-miR-466q
- mmu-miR-467f
- mmu-miR-590-3p
- mmu-miR-665-3p
- mmu-miR-669c-3p
- mmu-miR-669f-3p
- mmu-miR-6902-3p
- mmu-miR-7008-3p
- mmu-miR-7026-3p
- mmu-miR-741-3p
- mmu-miR-743b-5p
- mmu-miR-7b-5p
- mmu-miR-882
- mmu-miR-98-5p
